PLGLB1 (Homo sapiens): relations recorded in curated interaction databases

PLGLB1 interacts with HNF1A (BIND) [PMID 14988562]; HNF4A (BIND) [PMID 14988562]; ONECUT1 (BIND) [PMID 14988562].